Barrett Epithelium
Homo sapiens, Harmonizome dataset DisGeNET Gene-Disease Associations

Link: https://www.disgenet.org/browser/0/1/0/C1258085
Set type: disease
Association: gene-disease associations curated from genetic association studies
Measurement: genetic association by data aggregation from genome-wide association and other genetic association studies

Genes (50):
RPRM, CCL23, BMP4, NR1I2, PPARG, AKR1B10, FABP6, SST, CDH13, CDKN2A, CXCL8, MT-CO2, PGA5, SPRR3, ASCC1, SLC9A1, HPGD, GSTK1, PGC, CTHRC1, MCL1, ADIPOR1, SOX9, VEGFA, KLF4,
CDX1, CYP26A1, MUC2, NR0B2, HGF, AICDA, CDX2, GSTP1, AKR1C2, MSR1, MUC1, DMBT1, LEPR, GATA6, GAST, TP53, EGF, SLCO6A1, RELA, PTCH1, GSTM1, CTSD, NR1H4, PTGS2, SI
